Organism: Saccharomyces cerevisiae S288C
Source: Alliance of Genome Resources disease annotations
Evidence codes: IEA electronic annotation

Associated genes (1):
- RTG3 (Rtg3p): implicated via orthology, IEA based on Mitf (Mmu)

Disease: Camurati-Engelmann disease
An osteosclerosis characterized by the cortical thickening of the diaphyses of the long bones.
Identifier: DOID:4997
Synonyms: CAEND; Camurati-Engelmann syndrome; CED; diaphyseal dysplasia; diaphyseal hyperostosis; Engelman's disease
Parent terms: is a monogenic disease; is a osteochondrodysplasia; is a osteosclerosis
